# phosphatidylinositol-4-phosphate binding

Organism: Caenorhabditis elegans
Source: Gene Ontology annotations
Aspect: molecular function
Evidence codes: IBA biological aspect of ancestor; IDA direct assay; IEA electronic annotation

Binding to phosphatidylinositol-4-phosphate, a derivative of phosphatidylinositol in which the inositol ring is phosphorylated at the 4' position.

Genes annotated directly (8):
- ced-12 (Cell death abnormality protein 12): enables, IDA PMID:21490059
- Y47G6A.18 (Golgi phosphoprotein 3 homolog sauron): enables, IEA; IBA
- ipla-1 (Intracellular phospholipase A1): enables, IDA PMID:23007400
- atg-18 (Autophagy-related protein 18): enables, IDA PMID:21802374
- epg-6 (Ectopic P granules protein 6): enables, IDA PMID:21802374
- F55D12.2 (CRAL-TRIO domain-containing protein): enables, IBA
- unc-104 (Kinesin-like protein unc-104): enables, IDA PMID:21079789
- cnt-1 (ANK_REP_REGION domain-containing protein;Arf-GAP with coiled-coil, ANK repeat and PH domain-containing protein 2;Truncated cnt-1): enables, IDA PMID:25383666

Identifier: GO:0070273
Parent terms: is a anion binding; is a phosphatidylinositol phosphate binding
